Transcription factor: ARNT (aryl hydrocarbon receptor nuclear translocator)
Species: Homo sapiens
Database: ChEA3 tissue library, urinary
Content: genes co-expressed with the factor in samples of this tissue

Co-expressed genes (299):
ANKRD17, PUM2, TMEM131, SOS1, WDR26, USF3, EPC2, UBE4B, GATAD2B, ASH1L, SETD2, CLASP1, SMG7, POGZ, SEC24B, MSL2, FAM117B, RPRD2, NBEAL1, CLOCK, VAMP4, GOLPH3L, INO80D, FBXO11, USP24,
RCOR3, SNX27, AFF1, BMPR2, RP11-10L12.2, SETDB1, ZNF654, PIKFYVE, KIDINS220, ASXL2, PIK3CA, KANSL1L, NCOA1, GPBP1L1, BLTP1, UBP1, OTUD4, SESTD1, LZTFL1, PRUNE1, TASOR, ATF2, SLC10A7, TLK1, STAG1,
KLHL24, KIF1B, GAB1, RAPGEF2, ZNF852, CNOT6L, PUM1, VPS54, MAP3K2, MBD5, UBR3, NCOA6, STRN, TRIP12, DNAJC13, HIPK1, SF3B1, EMSY, KANSL3, MASP2, PREPL, RAPH1, ZMYM6, GIGYF2, LIN54,
TBCK, ATXN7, PAPOLG, MYSM1, PRMT9, SP3, WDR19, IFT172, BTBD8, JMY, HEATR5B, RNPC3, ZC3H11A, IFT80, DCAF17, ANKRD44, ZBED6, SENP7, METTL14, ABI2, LYSMD1, USP34, ERBIN, NIPBL, NONOP2,
CD302, WDFY3, EPS15, RP13-1056D16.2, GSK3B, RP11-52I18.1, SEPSECS, CC2D2A, DNM3, MAGI3, RPL7P14, LRBA, RC3H1, EYA3, CDC73, R3HDM1, RP11-512F24.1, ZBTB41, RPL23AP23, STAM2, MIER1, C1GALT1P1, PBRM1, ATAD2B, ROCK2,
CCNT2, VPS45, TSLIG2, SETD5, RP5-1052I5.2, ARMC8, XRN1, RSBN1, KAT2B, RP11-597D13.7, CBLB, PRRC2C, ZEB2, PRDM2, USP53, PNPT1P1, PTPN4, RP11-275F13.3, TRAPPC11, ARHGEF11, FMO6P, TAB2, WDR35, CLK1, AGO4,
ZNF148, RP11-775J23.2, SPATA2P1, BCAS2P2, NECTIN4-AS1, MAB21L2, SYT2, AC124914.3, DCAF1, PHF12, RPL23AP36, RP11-548H18.2, KCNT2, PPP1CB, CDC42BPA, PRORSD1P, SETP10, CCDC39, NR1D2, DNAH7, GLRA3, GPR52, UBE2D3P3, TTC14, ZMYM4,
MTND1P16, PDHA1P1, CSDE1, AC007256.5, PRSS48, RP11-397P13.6, UBN2, RP5-966M1.7, RP11-177C12.4, EFCAB7, GOLGB1, SLMAP, ZKSCAN8, MED12, TUT4, BBX, IVNS1ABP, C3orf49, SSX7, DHFR2, ZEB2P1, KANSL1, FOXJ3, AC024560.3, CTD-3145H4.1,
TAPT1, PPP4R3B, AC069063.2, ANKRD28, ITSN2, ANGPTL7, PKP4, RP11-345I18.4, PSMD8P1, AC011242.5, RFTN2, B3GALT2, BICRAL, RFX7, RPL36AP15, CD160, CDC42P6, CEP68, FRS2, OTUD7B, NFIA, AC012513.4, SCB-64M4.1, AC006042.8, PDS5A,
PP2D1, EDEM3, CLASP2, RP11-330C7.3, RP1-223H12.5, PPARGC1A, MTF1, TRPM7, DCUN1D4, STON1, SACM1L, NEK4, XYLB, FAM193A, AC009487.6, CUL3, RD3, MAP4K3, RP11-780M14.1, KDM3A, GCC2, TBX19, ZNF619, MTRNR2L7, RP11-457K10.2,
DCUN1D1, CENPC, FCHSD2, FAM133DP, RP11-548K12.1, PLCB1, LURAP1, VPS13D, RP11-173A6.2, NCOA2, TET2, WDR5B, MEF2A, RABGAP1L, TMEM14EP, AKR1B10P2, HNRNPA1P68, APPL1, NFXL1, PABPC1P1, RP11-296O14.2, FBXO42, GABRA2, HELZ, PXK,
EEF1A1P32, NPHP3, EIF4G3, LATS1, RGPD1, RP11-539G18.1, SLC25A12, RAB6C, RAC1P2, RPL7P17, FTH1P25, MARK2P8, ELF2, HYCC2, CPSF6, USP48, KIAA0232, DUTP7, RAB3IP, ADAM17, RP11-214J9.1, HMGB3P9, SLC24A1, RP11-553D4.2
